# PMC3160828__F1

Organism: Homo sapiens
Source: Harmonizome dataset PFOCR Pathway Figure Associations 2023
Set type: pathway

More than just a T-box: the role of T-bet as a possible biomarker and therapeutic target in autoimmune diseases (Pathway Figure Optical Character Recognition, )

Genes (8):
- STAT1 (signal transducer and activator of transcription 1)
- RUNX3 (RUNX family transcription factor 3)
- CD4 (CD4 molecule)
- EOMES (eomesodermin)
- STAT4 (signal transducer and activator of transcription 4)
- IL12RB1 (interleukin 12 receptor subunit beta 1)
- GATA3 (GATA binding protein 3)
- IL12RB2 (interleukin 12 receptor subunit beta 2)

Study: PMC3160828
Link: https://pfocr.wikipathways.org/figures/PMC3160828__F1.html
